Organism: Saccharomyces cerevisiae S288C
Source: Gene Ontology annotations
Aspect: biological process
Evidence codes: IBA biological aspect of ancestor; IMP mutant phenotype

Genes annotated directly (1):
- PBR1 (putative oxidoreductase): acts upstream of or within, IMP (part of fungal-type cell wall assembly) PMID:42441850

Genes annotated directly: involved in, IBA (5):
GAS1, GAS2, GAS3, GAS4, GAS5

GO term: fungal-type cell wall (1->3)-beta-D-glucan biosynthetic process
The chemical reactions and pathways resulting in the formation of (1->3)-beta-D-glucans, compounds composed of glucose residues linked by (1->3)-beta-D-glucosidic bonds, found in fungal cell walls.
Identifier: GO:0071970
Synonyms: fungal-type cell wall 1,3-beta-D-glucan biosynthetic process; fungal-type cell wall 1,3-beta-glucan anabolism; fungal-type cell wall 1,3-beta-glucan biosynthesis; fungal-type cell wall 1,3-beta-glucan formation; fungal-type cell wall 1,3-beta-glucan synthesis; fungal-type cell wall beta-1,3-glucan anabolism
Parent terms: is a cell wall (1->3)-beta-D-glucan biosynthetic process; is a fungal-type cell wall beta-glucan biosynthetic process; is a fungal-type cell wall (1->3)-beta-D-glucan metabolic process
